# H3K27ac_CD14-positive monocyte_hg19_1 (part 1 of 4)

Organism: Homo sapiens
Source: Harmonizome dataset ENCODE Histone Modification Site Profiles
Set type: histone modification site profile
Association: gene-histone modification site profile associations by modification of histone near gene in cell line
Measurement: histone DNA-binding by ChIP-seq

Genes (9313):
A2M, AAAS, AACSP1, AAGAB, AAK1, AAMDC, AANAT, AAR2, AARS1, AARS2, AARSD1, AASDHPPT, AASS, AATF, ABAT, ABCA1, ABCA11P, ABCA15P, ABCA5, ABCA6, ABCA7, ABCB4, ABCB6, ABCB7, ABCB8,
ABCC1, ABCC10, ABCC3, ABCC4, ABCC5, ABCD2, ABCD3, ABCD4, ABCF2, ABCF3, ABCG1, ABHD1, ABHD10, ABHD11, ABHD12, ABHD13, ABHD14A, ABHD14A-ACY1, ABHD14B, ABHD15, ABHD16B, ABHD17A, ABHD3, ABHD4, ABHD6,
ABHD8, ABI1, ABI2, ABL1, ABL2, ABLIM2, ABR, ABRACL, ABRAXAS1, ABRAXAS2, ABT1, ABTB1, ABTB2, ACAA1, ACAA2, ACACA, ACAD10, ACAD8, ACAD9, ACADM, ACADS, ACADSB, ACADVL, ACAP1, ACAP2,
ACAP3, ACAT2, ACBD3, ACBD4, ACBD5, ACBD6, ACCS, ACD, ACER2, ACIN1, ACKR3, ACLY, ACO1, ACO2, ACOT11, ACOT13, ACOT2, ACOT7, ACOT8, ACOT9, ACOX1, ACOX2, ACOX3, ACP2, ACP5,
ACP6, ACSF2, ACSL3, ACSL4, ACSM3, ACSM5, ACSS1, ACSS2, ACTA2, ACTG1, ACTL10, ACTL6A, ACTN3, ACTR10, ACTR1A, ACTR1B, ACTR3B, ACTR3C, ACTR5, ACTR6, ACTR8, ACVR1, ACVR2A, ACY1, ACY3,
ACYP1, ACYP2, ADA, ADA2, ADAM10, ADAM15, ADAM19, ADAM28, ADAM8, ADAMDEC1, ADAMTS5, ADAMTS6, ADAP1, ADAP2, ADAT1, ADAT2, ADCK1, ADCK2, ADCK5, ADCY9, ADD1, ADGRB3, ADGRD1, ADGRE1, ADGRE3,
ADGRF3, ADGRG3, ADGRG5, ADH5, ADHFE1, ADI1, ADIPOR1, ADIPOR2, ADK, ADM, ADNP, ADO, ADORA2B, ADPRH, ADPRM, ADPRS, ADRB1, ADRM1, ADSS1, ADTRP, AEBP2, AFF3, AFF4, AFG1L, AFG2A,
AFG2B, AFG3L2, AFMID, AGAP11, AGAP2, AGBL2, AGBL3, AGBL5, AGER, AGFG2, AGK, AGL, AGO2, AGPAT2, AGPAT3, AGPAT4, AGPAT5, AGPS, AGTPBP1, AGTRAP, AHCTF1, AHCYL1, AHCYL2, AHDC1, AHI1,
AHI1-DT, AHR, AHSA1, AHSA2P, AIFM1, AIG1, AIMP2, AIP, AIRIM, AJUBA, AK3, AK7, AK8, AK9, AKAP1, AKAP10, AKAP13, AKAP17A, AKAP7, AKAP8, AKAP8L, AKAP9, AKIP1, AKIRIN2, AKR1A1,
AKR1B1, AKR1C1, AKR1E2, AKR7A2, AKT1S1, AKT2, AKT3, ALAD, ALAS1, ALCAM, ALDH16A1, ALDH18A1, ALDH1A1, ALDH1B1, ALDH2, ALDH3A2, ALDH4A1, ALDH6A1, ALDH9A1, ALDOA, ALDOC, ALG1, ALG10, ALG10B, ALG11,
ALG12, ALG13, ALG14, ALG2, ALG3, ALG5, ALG6, ALG8, ALG9, ALKBH1, ALKBH2, ALKBH3, ALKBH4, ALKBH5, ALKBH6, ALKBH7, ALKBH8, ALMS1, ALOX5AP, ALPK1, ALPK3, ALS2, ALS2CL, ALYREF, AMACR,
AMBRA1, AMDHD1, AMER1, AMIGO2, AMMECR1L, AMN1, AMOT, AMOTL1, AMPD2, AMPD3, AMT, AMZ1, AMZ2, AMZ2P1, ANAPC1, ANAPC11, ANAPC13, ANAPC15, ANAPC16, ANAPC2, ANAPC4, ANAPC5, ANAPC7, ANG, ANGEL1,
ANGEL2, ANGPT1, ANGPTL5, ANGPTL6, ANK3, ANKAR, ANKFY1, ANKH, ANKHD1, ANKHD1-EIF4EBP3, ANKLE1, ANKLE2, ANKMY2, ANKRA2, ANKRD13C, ANKRD13C-DT, ANKRD22, ANKRD24, ANKRD26, ANKRD27, ANKRD30BL, ANKRD31, ANKRD34A, ANKRD36, ANKRD36B,
ANKRD37, ANKRD39, ANKRD40, ANKRD42, ANKRD46, ANKRD49, ANKRD50, ANKRD52, ANKRD53, ANKRD54, ANKRD9, ANKS1A, ANKS3, ANKZF1, ANO10, ANO5, ANO6, ANO8, ANP32E, ANPEP, ANTKMT, ANTXR2, ANXA2R, ANXA4, ANXA7,
AOC2, AOPEP, AOX1, AOX2P, AP1AR, AP1G1, AP1G2, AP1S1, AP1S3, AP2A1, AP2A2, AP2B1, AP2M1, AP2S1, AP3B1, AP3D1, AP3M1, AP3M2, AP3S2, AP4M1, AP4S1, AP5S1, APBA3, APEH, APEX2,
APH1A, API5, APIP, APLF, APOA2, APOBEC2, APOBEC3A, APOBEC3B, APOBEC3C, APOBEC3D, APOBEC3F, APOBEC3G, APOBR, APOC1, APOL1, APOL2, APOL6, APOM, APOO, APOOL, APPBP2, APPL1, APPL2, APRT, APTX,
AQP2, AQP3, AQR, ARAF, ARAP2, ARAP3, ARB2A, ARCN1, AREL1, ARF3, ARF4, ARF5, ARF6, ARFGAP1, ARFGAP2, ARFGAP3, ARFGEF1, ARFGEF2, ARFIP1, ARFIP2, ARFRP1, ARG2, ARGFXP2, ARGLU1, ARHGAP1,
ARHGAP10, ARHGAP11A, ARHGAP11B, ARHGAP12, ARHGAP15, ARHGAP17, ARHGAP18, ARHGAP19, ARHGAP19-SLIT1, ARHGAP21, ARHGAP22, ARHGAP24, ARHGAP27, ARHGAP30, ARHGAP31, ARHGAP33, ARHGAP4, ARHGAP45, ARHGAP5, ARHGAP5-AS1, ARHGDIA, ARHGEF1, ARHGEF11, ARHGEF18, ARHGEF6,
ARID3A, ARID3B, ARID4A, ARID4B, ARID5A, ARID5B, ARIH1, ARIH2, ARIH2OS, ARK2N, ARL1, ARL10, ARL13B, ARL14EP, ARL15, ARL16, ARL2, ARL2-SNX15, ARL2BP, ARL3, ARL4A, ARL4C, ARL4D, ARL5A, ARL5B,
ARL5C, ARL6, ARL6IP1, ARL6IP4, ARL6IP6, ARL8A, ARL9, ARMC1, ARMC10, ARMC2, ARMC5, ARMC6, ARMC7, ARMC8, ARMCX1, ARMCX3, ARMCX4, ARMCX6, ARMH1, ARMH3, ARNT, ARPC3, ARPC4, ARPC4-TTLL3, ARPIN,
ARPIN-AP3S2, ARPP19, ARRDC2, ARRDC4, ARRDC5, ARSA, ARSB, ARSD, ART3, ARV1, ASB13, ASB16-AS1, ASB3, ASB6, ASB7, ASB8, ASB9, ASCC1, ASCC2, ASCC3, ASCL2, ASF1A, ASF1B, ASH1L, ASH2L,
ASL, ASMT, ASNSD1, ASPHD2, ASPSCR1, ASRGL1, ASTE1, ASXL1, ASXL2, ATAD1, ATAD2, ATAD2B, ATAD3A, ATAD3B, ATAD5, ATE1, ATF1, ATF2, ATF3, ATF5, ATF6, ATF6B, ATF7, ATF7IP, ATF7IP2,
ATG10, ATG101, ATG13, ATG14, ATG16L1, ATG2A, ATG2B, ATG4A, ATG4B, ATG4C, ATG4D, ATG5, ATG9A, ATIC, ATL1, ATL2, ATL3, ATM, ATOSA, ATOX1, ATP10A, ATP10D, ATP11B, ATP13A1, ATP13A2,
ATP1B3, ATP2A3, ATP2C1, ATP5F1A, ATP5F1B, ATP5F1D, ATP5F1E, ATP5IF1, ATP5MC1, ATP5MC2, ATP5MC3, ATP5ME, ATP5MF, ATP5MF-PTCD1, ATP5MG, ATP5MJ, ATP5MK, ATP5PB, ATP5PD, ATP5PF, ATP6AP1, ATP6AP2, ATP6V0A1, ATP6V0A2, ATP6V0B,
ATP6V0CP3, ATP6V0D1, ATP6V0E1, ATP6V1C1, ATP6V1E1, ATP6V1E2, ATP6V1F, ATP6V1G2, ATP6V1H, ATP7A, ATP7B, ATP8A1, ATP8B3, ATP9B, ATPAF1, ATPAF2, ATPSCKMT, ATRAID, ATRN, ATRX, ATXN10, ATXN1L, ATXN2, ATXN2L, ATXN3,
ATXN7L1, ATXN7L2, ATXN7L3, AUH, AUP1, AURKA, AURKAIP1, AURKB, AUTS2, AVEN, AVIL, AVL9, AVPI1, AVPR2, AXDND1, AXIN1, AZI2, AZU1, B3GALNT2, B3GALT2, B3GALT4, B3GALT6, B3GAT3, B3GLCT, B3GNT5,
B4GALT3, B4GALT4, B4GALT5, B4GALT6, B4GALT7, B9D1, B9D2, BAALC, BABAM1, BACC1, BAD, BAG1, BAG2, BAG3, BAG4, BAG5, BAIAP2, BAK1, BANF1, BANK1, BANP, BAP1, BARD1, BASP1, BASP1-AS1,
BATF, BATF2, BAX, BAZ1B, BAZ2B, BBIP1, BBLN, BBOF1, BBS1, BBS10, BBS12, BBS2, BBS4, BBS7, BBS9, BBX, BCAP29, BCAS2, BCAS3, BCAT1, BCAT2, BCCIP, BCDIN3D, BCKDHA, BCKDHB,
BCKDK, BCL2, BCL2A1, BCL2L1, BCL2L11, BCL2L12, BCL2L13, BCL2L14, BCL2L2, BCL2L2-PABPN1, BCL7B, BCL7C, BCL9L, BCO2, BCR, BCS1L, BDNF-AS, BDP1, BECN1, BET1, BET1L, BEX4, BFAR, BICD1, BICDL3P,
BICRA, BICRAL, BID, BIN1, BIN2, BIN3, BIRC2, BIRC3, BIRC5, BLCAP, BLK, BLM, BLNK, BLOC1S1, BLOC1S1-RDH5, BLOC1S3, BLOC1S4, BLOC1S5, BLOC1S5-TXNDC5, BLOC1S6, BLTP1, BLTP3A, BLVRB, BLZF1, BMAL1,
BMAL2, BMF, BMI1, BMP1, BMP8B, BMPR2, BMS1, BMS1P4, BMX, BNIP1, BOD1, BOD1L1, BOLA1, BOP1, BORA, BORCS5, BORCS6, BORCS7, BORCS7-ASMT, BORCS8, BORCS8-MEF2B, BPGM, BPHL, BPI, BPNT1,
BPTF, BRAF, BRAP, BRAT1, BRCA1, BRCC3, BRD1, BRD10, BRD3, BRD9, BRF1, BRF2, BRI3BP, BRICD5, BRIP1, BRIX1, BRK1, BRME1, BRMS1, BRMS1L, BRPF3, BRWD1, BRWD1-AS1, BRWD3, BSCL2,
BSDC1, BSG, BSPRY, BST2, BTAF1, BTBD10, BTBD19, BTBD3, BTBD6, BTBD7, BTBD8, BTBD9, BTD, BTF3, BTF3L4, BTG2, BTK, BTN2A2, BTN2A3P, BTN3A1, BTN3A2, BTN3A3, BTRC, BUB3, BUD13,
BUD23, BUD31, BYSL, BZW1, BZW2, C10orf105, C10orf88, C10orf95, C11orf21, C11orf24, C11ORF48, C11orf65, C11orf68, C11orf71, C11orf91, C12orf43, C12orf57, C12orf60, C14orf119, C14orf93, C15orf40, C15orf61, C15orf62, C16orf46, C16orf54,
C16orf86, C16orf95, C17orf100, C17orf107, C17orf58, C17orf75, C18ORF21, C18orf54, C19orf12, C19orf25, C19orf38, C19orf44, C19orf47, C19orf48P, C19orf53, C19orf73, C1D, C1GALT1, C1GALT1C1, C1orf159, C1orf162, C1orf174, C1orf216, C1orf220, C1orf50,
C1orf52, C1orf53, C1orf54, C1orf56, C1QBP, C1R, C1RL, C1RL-AS1, C20orf144, C20orf96, C21orf91, C22orf23, C22orf39, C22orf46P, C2CD2, C2CD2L, C2CD3, C2orf42, C2orf68, C2orf69, C2orf76, C3, C3AR1, C3orf18, C3orf38,
C3orf62, C4BPA, C4orf33, C4orf46, C5AR2, C5orf15, C5orf24, C5orf34, C5orf52, C6orf52, C6orf89, C7orf25, C8G, C8orf33, C8orf44, C8orf44-SGK3, C8orf58, C8orf76, C8orf82, C9orf40, C9orf43, C9orf78, CA13, CA2, CA5B,
CAAP1, CABIN1, CABLES2, CABYR, CACFD1, CACNA2D4, CACNB1, CACNB3, CACTIN, CACUL1, CACYBP, CAD, CAGE1, CALCOCO1, CALCOCO2, CALCRL, CALHM4, CALM3, CALR3, CALU, CAMK1, CAMK1D, CAMK2D, CAMK2G, CAMKK1,
CAMKMT, CAMLG, CAMP, CAMSAP1, CAMSAP2, CAMTA1, CAMTA2, CAND1, CANT1, CAPN1, CAPN14, CAPN15, CAPN5, CAPNS1, CAPNS2, CAPRIN1, CAPRIN2, CAPZA1, CAPZA2, CARD17P, CARD19, CARD6, CARD8, CARD8-AS1, CARD9,
CARF, CARHSP1, CARM1, CARMIL3, CARNMT1, CARS1, CASC2, CASC3, CASD1, CASK, CASP1, CASP3, CASP4, CASP7, CASP8AP2, CASP9, CASS4, CASTOR1, CATSPER2P1, CATSPERD, CATSPERE, CATSPERG, CATSPERZ, CAVIN3, CBFA2T2,
CBFA2T3, CBFB, CBL, CBLB, CBLL1, CBLN3, CBR1, CBR3, CBR4, CBX1, CBX3P2, CBX4, CBX6, CBX7, CBX8, CBY1, CC2D1A, CC2D1B, CC2D2A, CC2D2B, CCAR1, CCAR2, CCDC102B, CCDC106, CCDC107,
CCDC112, CCDC117, CCDC121, CCDC122, CCDC124, CCDC126, CCDC127, CCDC13, CCDC134, CCDC137, CCDC14, CCDC142, CCDC146, CCDC148, CCDC15, CCDC150, CCDC152, CCDC157, CCDC159, CCDC163, CCDC167, CCDC169, CCDC169-SOHLH2, CCDC17, CCDC171,
CCDC174, CCDC18, CCDC180, CCDC183, CCDC186, CCDC22, CCDC24, CCDC25, CCDC28A, CCDC28B, CCDC32, CCDC34, CCDC38, CCDC40, CCDC42, CCDC43, CCDC47, CCDC50, CCDC59, CCDC6, CCDC61, CCDC62, CCDC66, CCDC68, CCDC7,
CCDC71, CCDC71L, CCDC77, CCDC82, CCDC83, CCDC85B, CCDC86, CCDC87, CCDC88B, CCDC9, CCDC90B, CCDC9B, CCL19, CCL22, CCL23, CCL3, CCL4, CCL5, CCL8, CCN3, CCNB1, CCNB1IP1, CCNB2, CCNC, CCND2,
CCND3, CCNDBP1, CCNE1, CCNE2, CCNG2, CCNJ, CCNK, CCNL1, CCNL2, CCNQ, CCNT1, CCNT2, CCNYL1, CCP110, CCR1, CCR3, CCR5, CCRL2, CCS, CCSER1, CCSER2, CCT3, CCT4, CCT5, CCT6A,
CCT6A2P, CCT6A3P, CCT6B, CCT7, CCT8, CCZ1, CCZ1B, CD109, CD151, CD164, CD1E, CD2, CD200R1, CD207, CD209, CD22, CD226, CD244, CD248, CD274, CD2AP, CD2BP2, CD300A, CD300C, CD300LF,
CD37, CD4, CD40, CD52, CD55, CD63, CD68, CD69, CD72, CD79A, CD79B, CD80, CD83, CD99L2, CD99P1, CDA, CDAN1, CDC123, CDC14A, CDC16, CDC20, CDC20B, CDC23, CDC25B, CDC25C,
CDC27, CDC34, CDC37, CDC37L1, CDC42, CDC42EP1, CDC42EP2, CDC42EP4, CDC5L, CDC7, CDC73, CDCA3, CDCA4, CDCA7, CDCA7L, CDCA8, CDHR2, CDIN1, CDIP1, CDIPT, CDK1, CDK10, CDK11A, CDK11B, CDK12,
CDK16, CDK17, CDK19, CDK2, CDK20, CDK2AP2, CDK4, CDK5, CDK5RAP1, CDK5RAP3, CDK7, CDK8, CDKAL1, CDKL1, CDKL3, CDKL5, CDKN2A, CDKN2B, CDKN2B-AS1, CDKN2C, CDKN2D, CDKN3, CDNF, CDPF1, CDR2,
CDS1, CDS2, CDT1, CEACAM21, CEACAM3, CEBPE, CEBPZ, CECR2, CELF6, CELSR3, CEMIP2, CEMP1, CENATAC, CENPB, CENPC, CENPE, CENPH, CENPI, CENPL, CENPM, CENPN, CENPO, CENPP, CENPQ, CENPS,
CENPS-CORT, CENPU, CEP104, CEP120, CEP126, CEP131, CEP135, CEP15, CEP162, CEP164, CEP170, CEP19, CEP20, CEP250, CEP290, CEP295, CEP41, CEP44, CEP55, CEP57L1, CEP63, CEP70, CEP72, CEP76, CEP78,
CEP83, CEP85, CEP85L, CEP89, CEP95, CEP97, CEPT1, CERK, CERS5, CERT1, CES1P1, CES2, CES3, CETN2, CETN3, CETN4P, CFAP119, CFAP184, CFAP20, CFAP206, CFAP20DC, CFAP210, CFAP251, CFAP276, CFAP298,
CFAP36, CFAP410, CFAP418, CFAP43, CFAP45, CFAP52, CFAP57, CFAP61, CFAP68, CFAP69, CFAP70, CFAP91, CFAP97, CFAP97D1, CFD, CFDP1, CFH, CFL1, CFL1P1, CFL2, CGAS, CGGBP1, CGRRF1, CH25H, CHAC1,
CHAC2, CHAF1A, CHAMP1, CHCHD1, CHCHD10, CHCHD2, CHCHD3, CHCHD4, CHCHD5, CHCHD7, CHCT1, CHD1L, CHD4, CHD6, CHD7, CHD8, CHD9, CHEK1, CHEK2, CHERP, CHFR, CHI3L2, CHIC1, CHIC2, CHKA,
CHKB, CHKB-CPT1B, CHLSN, CHM, CHML, CHMP1A, CHMP2A, CHMP2B, CHMP3, CHMP4A, CHMP5, CHMP6, CHN2, CHORDC1, CHP1, CHPF2, CHPT1, CHRAC1, CHRNE, CHRNG, CHST12, CHST14, CHST15, CHST2, CHST7,
CHTF18, CHTF8, CHTOP, CHUK, CIAO2A, CIAO2B, CIAO3, CIAPIN1, CIB1, CIB2, CIC, CIDEB, CIDECP1, CILK1, CIMAP1C, CIMAP2, CIMAP3, CIMIP5, CINP, CIP2A, CIPC, CIRSR, CISD2, CISD3, CISH,
CIT, CITED2, CITED4, CIZ1, CKAP4, CKAP5, CLASP1, CLASP2, CLASRP, CLBA1, CLCC1, CLCF1, CLCN1, CLCN2, CLCN3, CLCN4, CLCN5, CLCN6, CLCN7, CLDN12, CLDN23, CLDND1, CLDND2, CLEC10A, CLEC16A,
CLEC17A, CLEC2B, CLEC3B, CLEC4A, CLEC4D, CLEC4E, CLEC5A, CLEC6A, CLEC7A, CLEC9A, CLECL1, CLGN, CLHC1, CLIC2, CLIC4, CLINT1, CLIP1, CLIP2, CLIP4, CLK2, CLK4, CLMN, CLN6, CLN8, CLNS1A,
CLOCK, CLP1, CLPP, CLPTM1, CLPTM1L, CLPX, CLSTN1, CLTA, CLTB, CLTC, CLTCL1, CLUH, CLYBL, CMAHP, CMAS, CMC1, CMC2, CMC4, CMPK1, CMPK2, CMSS1, CMTM3, CMTM4, CMTR1, CMTR2,
CNIH1, CNIH4, CNN2, CNNM2, CNNM3, CNNM4, CNOT1, CNOT10, CNOT11, CNOT12, CNOT2, CNOT3, CNOT4, CNOT6, CNOT6L, CNOT9, CNP, CNPPD1, CNPY2, CNPY4, CNR2, CNRIP1, CNTD1, CNTLN, CNTROB,
COA3, COA4, COA6, COA7, COA8, COASY, COG1, COG2, COG4, COG6, COG7, COG8, COIL, COL24A1, COL6A1, COL8A2, COLGALT1, COLQ, COMMD1, COMMD2, COMMD3, COMMD3-BMI1, COMMD4, COMMD5, COMMD6,
COMMD7, COMMD8, COMMD9, COMT, COP1, COPB2, COPE, COPG1, COPG2, COPS2, COPS3, COPS5, COPS6, COPS7A, COPS7B, COPS8, COPS9, COPZ1, COQ10A, COQ10B, COQ3, COQ4, COQ5, COQ6, COQ7,
COQ8A, COQ8B, COQ9, CORO1B, CORO2B, CORO7, CORO7-PAM16, COX10, COX11, COX14, COX15, COX16, COX17, COX18, COX4I1, COX5A, COX5B, COX6A1, COX6B1, COX6C, COX7A2, COX7B, COX7C, COX8A, COXFA4,
CPA6, CPD, CPEB3, CPED1, CPLANE1, CPM, CPNE3, CPNE8, CPOX, CPQ, CPS1, CPSF1, CPSF2, CPSF3, CPSF4, CPSF6, CPSF7, CPT1B, CPT2, CPTP, CR1, CR1L, CRACR2A, CRADD, CRAT,
CRCP, CREB1, CREB3L2, CREB3L4, CREBL2, CREBRF, CREBZF, CRELD1, CRELD2, CREM, CRIPT, CRISPLD2, CRK, CRNDE, CROCCP2, CROT, CRPPA, CRTAP, CRTC1, CRTC2, CRTC3, CRY1, CRY2, CRYBB1, CRYBB2P1,
CRYL1, CRYZ, CRYZL1, CS, CSAD, CSE1L, CSF1, CSF1R, CSF2RA, CSF2RB, CSF3R, CSGALNACT1, CSKMT, CSNK1A1, CSNK1D, CSNK1E, CSNK1G1, CSNK1G2, CSNK1G3, CSNK2A1, CSPP1, CSRNP2, CSRP1, CST6, CSTB,
CSTF1, CSTF2, CSTF2T, CSTF3, CSTPP1, CTBP1, CTBP1-DT, CTC1, CTCF, CTDNEP1, CTDP1, CTDSPL, CTDSPL2, CTF1, CTH, CTIF, CTNNA1, CTNNB1, CTNNBIP1, CTNNBL1, CTNND1, CTNS, CTPS1, CTPS2, CTR9,
CTSA, CTSG, CTSL, CTSO, CTTNBP2NL, CTU1, CUBN, CUEDC1, CUEDC2, CUL1, CUL2, CUL4A, CUL5, CUL7, CUL9, CUTA, CUTC, CUX1, CWC15, CWC22, CWC25, CWC27, CWF19L1, CWF19L2, CXCL10,
CXCL11, CXCL2, CXCL3, CXCL6, CXCL8, CXCR1, CXorf38, CXorf58, CXXC5, CYB561, CYB561A3, CYB561D1, CYB5A, CYB5B, CYB5D1, CYB5D2, CYB5R1, CYB5R2, CYB5R3, CYB5R4, CYB5R5, CYBA, CYBC1, CYBRD1, CYC1,
CYCS, CYFIP1, CYFIP2, CYP1A1, CYP1B1, CYP1B1-AS1, CYP20A1, CYP27A1, CYP2R1, CYP2S1, CYP2U1, CYP46A1, CYP4F3, CYP4V2, CYP51A1, CYP7B1, CYSRT1, CYSTM1, CYTH2, CYTH3, CYTIP, CYTOR, CZIB, D2HGDH, DAAM1,
DAB2, DACH1, DACT3, DAD1, DAG1, DAGLA, DANCR, DAP3, DAPK2, DAPK3, DARS2, DAZAP1, DBF4B, DBI, DBIL5P, DBP, DBR1, DBT, DCAF1, DCAF10, DCAF11, DCAF12, DCAF13, DCAF15, DCAF17,
DCAF4, DCAF5, DCAF6, DCAF8, DCAKD, DCBLD1, DCBLD2, DCDC1, DCK, DCLRE1A, DCLRE1C, DCP1B, DCPS, DCSTAMP, DCT, DCTN2, DCTN3, DCTN5, DCTPP1, DCUN1D2, DCUN1D4, DCUN1D5, DCXR, DDA1, DDB2,
DDHD1, DDHD2, DDI2, DDIT4, DDO, DDOST, DDRGK1, DDX1, DDX10, DDX11, DDX11L2, DDX12P, DDX17, DDX18, DDX19A, DDX19B, DDX21, DDX23, DDX24, DDX25, DDX27, DDX28, DDX31, DDX39A, DDX39B,
DDX42, DDX46, DDX47, DDX49, DDX5, DDX50, DDX51, DDX52, DDX54, DDX55, DDX56, DDX59, DDX6, DDX60, DEAF1, DECR2, DEDD, DEDD2, DEFB124, DEFB129, DEGS1, DELE1, DEMA1, DENND10, DENND10P1,
DENND1B, DENND1C, DENND2B, DENND2C, DENND3, DENND4A, DENND5A, DENND5B, DENND6A, DENND6B, DENR, DEPDC1, DEPDC4, DEPDC5, DEPTOR, DERA, DERL1, DERL2, DESI1, DESI2, DET1, DEXI, DFFA, DFFB, DGAT1,
DGCR11, DGCR6, DGCR6L, DGCR8, DGKA, DGKD, DGKE, DGKH, DGKQ, DGLUCY, DHCR7, DHDDS, DHFR, DHPS, DHRS1, DHRS12, DHRS13, DHRS3, DHRS4, DHRS4-AS1, DHRS4L1, DHTKD1, DHX29, DHX30, DHX33,
DHX34, DHX35, DHX37, DHX38, DHX40, DHX58, DHX8, DHX9, DIABLO, DIAPH3, DICER1, DICER1-AS1, DIDO1, DIMT1, DIO1, DIP2A, DIP2B, DIPK1A, DIS3, DIS3L2, DISP1, DIXDC1, DKC1, DKFZP434J0226, DLAT,
DLEC1, DLG1, DLG2, DLG4, DLST, DLX2, DLX4, DMAC1, DMAC2, DMAC2L, DMAP1, DMTF1, DMXL1, DNA2, DNAAF1, DNAAF19, DNAAF2, DNAAF4-CCPG1, DNAAF5, DNAAF8, DNAAF9, DNAH17, DNAH3, DNAH7, DNAI1,
DNAI3, DNAI4, DNAI7, DNAJA1, DNAJA3, DNAJB1, DNAJB11, DNAJB12, DNAJB14, DNAJB2, DNAJB4, DNAJB5, DNAJB6, DNAJB7, DNAJB9, DNAJC1, DNAJC10, DNAJC11, DNAJC14, DNAJC16, DNAJC17, DNAJC18, DNAJC19, DNAJC2, DNAJC21,
DNAJC24, DNAJC25, DNAJC25-GNG10, DNAJC27, DNAJC27-AS1, DNAJC28, DNAJC30, DNAJC4, DNAJC5B, DNAJC7, DNAJC8, DNAL1, DNAL4, DNASE1L1, DNASE1L3, DNASE2, DNLZ, DNM1, DNM1L, DNM2, DNMBP, DNMBP-AS1, DNMT1, DNPEP, DNPH1,
DNTTIP1, DNTTIP2, DOC2GP, DOCK10, DOCK4, DOCK5, DOCK7, DOHH, DOLK, DOLPP1, DONSON, DOP1A, DOP1B, DORIP1, DPCD, DPH1, DPH2, DPH3, DPH5, DPH6, DPM1, DPM2, DPM3, DPP3, DPP8,
DPP9, DPRXP4, DPY19L1, DPY19L2P3, DPY19L3, DPY19L4, DPY30, DPYD, DRAM1, DRAM2, DRAP1, DRC10, DRC12, DRC3, DRC4, DRC7, DRC8, DRC9, DRG1, DRG2, DSC2, DSCC1, DSCR9, DSE, DSN1,
DSTN, DSTYK, DTD1, DTD2, DTL, DTNB, DTNBP1, DTWD1, DTWD2, DTX3L, DTX4, DUS1L, DUS2, DUS3L, DUSP11, DUSP12, DUSP14, DUSP16, DUSP18, DUSP19, DUSP2, DUSP23, DUSP3, DUSP5, DVL1,
DVL2, DVL3, DXO, DYM, DYNC1H1, DYNC1I2, DYNC1LI2, DYNC2H1, DYNC2I2, DYNC2LI1, DYNLL1, DYNLL2, DYNLRB1, DYNLRB2, DYNLT2, DYNLT2B, DYNLT3, DYRK1B, DYRK2, DYSF, DZANK1, DZIP1L, DZIP3, E2F1, E2F2,
E2F4, E2F6, E2F8, E4F1, EAF2, EAPP, EARS2, EBAG9, EBLN2, EBNA1BP2, EBP, ECD, ECE2, ECH1, ECHDC1, ECHDC3, ECHS1, ECI1, ECI2, ECM1, ECM2, ECPAS, ECSIT, ECT2, EDC3,
EDC4, EDEM2, EDF1, EDN1, EEA1, EED, EEF1A1, EEF1AKMT1, EEF1AKMT2, EEF1AKMT3, EEF1B2, EEF1D, EEF1DP3, EEF1E1, EEF1E1-BLOC1S5, EEF1G, EEF2, EEF2K, EEF2KMT, EEFSEC, EEIG1, EEIG2, EEPD1, EFCAB12, EFCAB13,
EFCAB6, EFCAB7, EFEMP2, EFHC1, EFHC2, EFHD1, EFL1, EFNA4, EFNB1, EFTUD2, EGOT, EGR1, EGR3, EHBP1L1, EHD1, EHF, EHHADH, EI24, EID1, EID2, EID2B, EID3, EIF1, EIF1AD, EIF1AX,
EIF1B, EIF2A, EIF2AK1, EIF2AK2, EIF2AK3, EIF2AK4, EIF2B1, EIF2B3, EIF2B5, EIF2D, EIF3A, EIF3D, EIF3E, EIF3F, EIF3G, EIF3H, EIF3I, EIF3J, EIF3K, EIF3L, EIF3M, EIF4A2, EIF4A3, EIF4B, EIF4E,
EIF4EBP1, EIF4EBP2, EIF4ENIF1, EIF4G3, EIF5, EIF5A, EIPR1, ELAC2, ELAPOR1, ELAVL1, ELF2, ELK1, ELK4, ELL, ELL2, ELL3, ELMO3, ELMOD2, ELMOD3, ELOA, ELOB, ELOF1, ELOVL3, ELOVL5, ELOVL6,
ELP3, ELP4, ELP5, ELP6, EMBP1, EMC10, EMC2, EMC3, EMC4, EMC6, EMC7, EMC8, EMD, EME1, EME2, EMG1, EML3, EML4, EML6, EMP1, EMP3, EMSY, ENC1, ENDOD1, ENDOG,
ENDOV, ENG, ENGASE, ENKD1, ENKUR, ENOPH1, ENOSF1, ENOX2, ENPP2, ENPP4, ENPP7, ENSA, ENTPD3-AS1, ENTPD5, ENTPD6, ENTPD7, ENTR1, ENTREP3, ENY2, EOGT, EOLA1, EP300, EP400, EP400P1, EPAS1,
EPB41, EPB41L1, EPB41L2, EPB41L3, EPB41L4A-AS1, EPC1, EPC2, EPG5, EPHB2, EPHB3, EPHB6, EPHX3, EPM2A, EPRS1, EPS15L1, EPS8, EPS8L1, EPS8L3, EPSTI1, ERAL1, ERAP2, ERBB2, ERBIN, ERC1, ERCC1,
ERCC2, ERCC3, ERCC4, ERCC5, ERCC6, ERCC6L, ERCC6L2, ERCC6L2-AS1, ERCC8, EREG, ERF, ERG, ERG28, ERGIC2, ERGIC3, ERH, ERI1, ERI2, ERI3, ERICH1, ERICH6, ERLEC1, ERLIN2, ERLN, ERMAP,
ERMARD, ERMP1, ERO1A, ERO1B, ERP27, ERP44, ERVFRD-1, ERVK13-1, ESCO1, ESCO2, ESD, ESF1, ESPL1, ESPNL, ESR1, ESR2, ESRP2, ESRRA, ESS2, ETAA1, ETF1, ETFA, ETFB, ETFBKMT, ETFDH,
ETFRF1, ETHE1, ETV1, ETV3, ETV3L, ETV7, EVA1B, EVA1C, EVI2B, EVI5L, EXD1, EXD2, EXD3, EXO1, EXO5, EXOC1, EXOC2, EXOC3, EXOC3-AS1, EXOC4, EXOC6B, EXOC7, EXOC8, EXOG, EXOSC1
